P-type sodium:potassium-exchanging transporter activity
Dictyostelium discoideum, Gene Ontology annotations

Enables the transfer of a solute or solutes from one side of a membrane to the other according to the reaction: ATP + H2O + Na+(in) + K+(out) = ADP + phosphate + Na+(out) + K+(in).

Identifier: GO:0005391
Synonyms: P-type sodium:potassium-exchanging ATPase activity; sodium/potassium-exchanging ATPase activity; sodium/potassium-transporting ATPase activity; sodium:potassium exchanging ATPase activity; sodium:potassium-exchanging ATPase activity
Parent terms: is a P-type sodium transporter activity; is a P-type potassium transmembrane transporter activity
Aspect: molecular function
Evidence codes: ISS sequence or structural similarity

Genes annotated directly (1):
- DDB_G0267924 (Na+/K+ ATPase): enables, ISS
